# NANOG (Nanog homeobox)

Organism: Homo sapiens
Source: ChEA3 tissue library, adipose
Content: genes co-expressed with the factor in samples of this tissue

Co-expressed genes (300):
DNAAF1 FAM221A GRAMD4P3 ATCAY DRAXIN ZNF850 ZNF726 C5AR2 ARHGEF39 RP11-192H23.4 C15orf40 ZNF793 FAAP24 CLN8 ARID3B WDR62 MSH5 STK33 OLA1P2 TVP23C YIPF4 ZNF169 RP11-677N16.1 A1BG HMGN2P46
XKR5 LCN15 ZNF557 SNX29P2 SP140L NEDD4 SLC9A4 NPHP1 TMEM212 CTD-2349B8.1 MVB12B TRIM58 HNRNPA3P3 CCDC122 MAPKAPK5 PVRIG CA5A RP11-114M5.1 CBFA2T2 ZSCAN12 RP11-104C4.6 SYN1 HEMK1 ATXN7L1 RP1-179P9.3
VPS26BP1 LINC01347 CCDC83 RP11-1074O12.1 NKAP KIAA1549 SULT1B1 ACP4 SH2D3A MTCO1P53 CFAP54 RBMS2P1 SLC35E3 ZNF302 RP11-162A23.5 ADIPOR1P2 RPL5P22 AC104389.2 RPL37AP1 KLF1 RHOQP2 NAF1 CTD-3148I10.9 RP11-349N19.2 AC104389.1
TMEM182 CTD-2647E9.1 OLA1P3 H2BC7 ADAMTSL3 ABAT GYPB WDR73 SLC27A5 ZNF774 CTD-2521M24.4 ZDHHC15 KIF6 GPR82 ZNF556 HELB SLC28A2 UTS2B PGM5P2 RP11-10O17.1 MYT1L MORN3 FSIP2 LTO1 LIPT1
AL023806.1 RP5-1000K24.2 AC110926.4 SPIRE2 GSG1 IYD CTB-134H23.3 RASEF MIPOL1 CFAP92 TSPAN10 GYG2P1 RNFT2 CYSLTR1 RP11-153M7.3 BCL2L14 CFAP74 ZNF554 FRK KPNA5 H2BC15 FEZF2 SPIB ASTN2 C4orf36
PCDH11Y SLC13A5 FAM227A ADGRG5 ACBD7 ATP9B MCF2L2 NCMAP KLHL33 MORC4 AC006486.9 RP11-545A16.3 ATXN3 KCNJ6 SFTPB OPHN1 ANKRD36BP2 P2RX5-TAX1BP3 TMEM45A MOBP MAB21L3 TMT1B ZC3H13 MAST1 ABHD12B
TAF1A ADGRF1 LRRK1 SLC26A8 OR7D2 CRX RP11-526A4.1 NOS1 HHLA1 OR7E94P WHAMM SLC44A3-AS1 LRAT CHRNB4 TBC1D8B HAMP ORC4 TNFRSF9 RP11-169L17.3 NOS2P3 IDO2 PCDH11X SPATA22 RPAP2 IZUMO2
DCDC1 MAS1 HRG CCDC144BP RPS6KA5 UNC80 SLCO1A2 KIAA1328 RP11-624J6.2 ADAM3A FTO RP11-1070B7.3 ZXDA LRRC74B CYP3A5 FAR2P1 SPRY3 POU2AF1 HHLA2 CFAP251 GABRB2 RP11-231P20.2 LYPD5 NIBAN3 PTGES3L
BLOC1S6 KCNA7 AP005901.1 C2orf81 RHBG PCDHA9 CEACAM22P FAM228B ZC3H11D TCF23 L2HGDH CTD-2311M21.2 PARP15 HTN1 HMGB1P39 GABRP LINS1 SHISA9 SLC6A20 ZNF490 SCGB3A2 MTCO1P1 MIOS CTC-539A10.7 CFAP97D1
CDKN2D XKR9 C12orf76 RP11-566K19.12 RP4-701O16.5 SULT2A1 FBXL18 MRPS17P1 KIN KCNC4 ZNF713 SPC25 CDKL5 ZNF519 HERC2P5 MED28 HERC2P8 ZNF665 PMS2P4 DAND5 AGBL1 OPRD1 SVOP STRC ZKSCAN3
FUT3 MROH7 ATP10B RPS6P20 PSG2 TEX9 MDS2 ZNF716 KIR3DX1 TERB1 CYB5R5 SGSM1 LIN28A FAM241A ADAMTSL5 REXO1L1P CCDC125 TBC1D32 AL354828.1 RP11-382A20.3 AL354828.2 MTND5P12 SLC19A4P SLMAP GYPE
KYNU UPB1 WDPCP CYP2B6 CALB1 RFTN2 HAP1 LINC02898 AL356289.1 GNG4 KLK10 USP37 CYP4F8 RP11-240B13.2 CACNG8 PDE4C DPY19L2P2 PCSK5 IGHVII-30-43 ELOCP33 CCDC28B PRR23B ASB3 CCDC150 RHD
